brown fat cell differentiation
Homo sapiens, Gene Ontology annotations

The process in which a relatively unspecialized cell acquires specialized features of a brown adipocyte, an animal connective tissue cell involved in adaptive thermogenesis. Brown adipocytes contain multiple small droplets of triglycerides and a high number of mitochondria.

Identifier: GO:0050873
Synonyms: brown adipocyte cell differentiation; brown adipocyte differentiation
Parent terms: is a fat cell differentiation
Aspect: biological process
Evidence codes: IBA biological aspect of ancestor; IEA electronic annotation; ISS sequence or structural similarity; TAS traceable author statement

Genes annotated directly (5):
- ADIG (adipogenin): involved in, ISS; IBA; ISS PMID:15567149
- BCAT2 (branched chain amino acid transaminase 2): acts upstream of negative effect, ISS
- CEBPB (CCAAT enhancer binding protein beta): involved in, IEA
- PPARGC1A (PPARG coactivator 1 alpha): involved in, TAS PMID:12588810
- PTGS2 (prostaglandin-endoperoxide synthase 2): involved in, IEA

Genes annotated directly: involved in, ISS (5):
ADIPOQ, EHMT1, UCP1, PPARG, PRDM16

Genes annotated directly: involved in, ISS; IEA (5):
SLC39A13, YTHDC1, METRNL, FFAR4, ZNF516
